tRNA nucleoside ribose methylation
Aspergillus nidulans FGSC A4, Gene Ontology annotations

The process that results in the modification of the sugar of a nucleoside in tRNA at the 2'O position.

Identifier: GO:0002128
Parent terms: is a tRNA methylation
Child terms with annotated genes: wobble position ribose methylation (2)
Aspect: biological process
Evidence codes: IBA biological aspect of ancestor; IEA electronic annotation

Genes annotated directly (2):
- ANIA_01751 (tRNA methyltransferase TRM7): involved in, IEA
- ANIA_06349 (tRNA methylation protein TRM732): involved in, IBA

Further genes annotated to more specific terms (1):
ANIA_05215
